# PMC10995224__F2

Organism: Homo sapiens
Source: Harmonizome dataset PFOCR Pathway Figure Associations 2024
Set type: pathway
Association: protein-pathway associations extracted from figures in published literature
Measurement: association by literature curation

Signaling pathway that was affected by ridaforolimus (Pathway Figure Optical Character Recognition, )

Genes (7):
PTEN, PDCD4, TSC2, MTOR, DEPTOR, PHLPP1, PHLPP2

Study: PMC10995224
Link: https://pfocr.wikipathways.org/figures/PMC10995224__F2.html
